Organism: Macaca mulatta
Source: Gene Ontology annotations
Aspect: biological process
Evidence codes: IEA electronic annotation

Genes annotated directly (3):
- FGF1: involved in, IEA
- FGF2: involved in, IEA
- FGF4: involved in, IEA

Further genes annotated to more specific terms (3):
- CXCL13 (C-X-C motif chemokine ligand 13)
- FGF16
- FGF18

GO term: regulation of endothelial cell chemotaxis to fibroblast growth factor
Any process that modulates the frequency, rate or extent of endothelial cell chemotaxis to fibroblast growth factor.
Identifier: GO:2000544
Parent terms: is a regulation of cell chemotaxis to fibroblast growth factor; is a regulation of endothelial cell chemotaxis
Regulates: regulates endothelial cell chemotaxis to fibroblast growth factor
Child terms with annotated genes: negative regulation of endothelial cell chemotaxis to fibroblast growth factor (1); positive regulation of endothelial cell chemotaxis to fibroblast growth factor (2)
